anterograde dendritic transport of messenger ribonucleoprotein complex
Macaca mulatta, Gene Ontology annotations

The directed movement of a messenger ribonucleoprotein complex along microtubules in nerve cell dendrites towards the postsynapse.

Identifier: GO:0098964
Synonyms: anterograde dendritic transport of mRNA RNP complex
Parent terms: is a anterograde dendritic transport
Aspect: biological process
Evidence codes: IBA biological aspect of ancestor; IEA electronic annotation

Genes annotated directly (3):
- KIF5C (kinesin family member 5C): involved in, IEA
- STAU1 (staufen double-stranded RNA binding protein 1): involved in, IBA
- STAU2 (staufen double-stranded RNA binding protein 2): involved in, IBA
